estrogen 2-hydroxylase activity
Mus musculus, Gene Ontology annotations

Catalysis of the reaction: estrogen + reduced [NADPH--hemoprotein reductase] + O2 = 2-hydroxyestrogen + H+ + H2O + oxidized [NADPH--hemoprotein reductase].

Identifier: GO:0101021
Synonyms: oestrogen 2-hydroxylase activity
Parent terms: is a steroid hydroxylase activity; is a oxidoreductase activity, acting on paired donors, with incorporation or reduction of molecular oxygen, reduced flavin or flavoprotein as one donor, and incorporation of one atom of oxygen
Aspect: molecular function
Evidence codes: EXP inferred from experiment; IEA electronic annotation; ISO sequence orthology; ISS sequence or structural similarity

Genes annotated directly (4):
- Cyp19a1 (cytochrome P450, family 19, subfamily a, polypeptide 1): enables, ISS; IEA; ISO
- Cyp1a1 (cytochrome P450, family 1, subfamily a, polypeptide 1): enables, ISS; IEA; ISO
- Cyp1a2 (cytochrome P450, family 1, subfamily a, polypeptide 2): enables, ISS; IEA; ISO
- Cyp1b1 (cytochrome P450, family 1, subfamily b, polypeptide 1): enables, EXP PMID:23821647; ISS; ISO; IEA

Genes annotated directly: enables, ISO (17):
Cyp2b10, Cyp3a13, Cyp3a11, Cyp2c50, Cyp3a44, Cyp3a59, Cyp3a41a, Cyp2b9, Cyp2b23, Cyp2b13, Cyp2c29, Cyp3a25, Cyp2c38, Cyp2b19, Cyp2c37, Cyp3a16, Cyp2c39
